# basal columns

Organism: Mus musculus
Source: Alliance of Genome Resources curated wild-type expression
Aspect: anatomical structure
Further genes annotated only to more specific terms: 614

Genes expressed here (126):
- Actl6b (actin-like 6B): (TS20, immunohistochemistry) PMID:12368262
- Aldh1a2 (aldehyde dehydrogenase family 1, subfamily A2): (TS20, RNA in situ) PMID:11744378; (TS20, immunohistochemistry) PMID:11747070; 2 more
- Ank3 (ankyrin 3, epithelial): (TS21, immunohistochemistry) PMID:23728480; (TS20, immunohistochemistry) PMID:23728480
- Arf4 (ARF GTPase 4): (TS23, RNA in situ) PMID:21267068
- Arhgap36 (Rho GTPase activating protein 36): (TS23, RNA in situ) PMID:21267068
- Arhgef10 (Rho guanine nucleotide exchange factor 10): (TS21, RT-PCR) PMID:14508709
- Arhgef9 (CDC42 guanine nucleotide exchange factor 9): (TS20, RNA in situ) PMID:11168555
- Atp1b1 (ATPase, Na+/K+ transporting, beta 1 polypeptide): (TS23, RNA in situ) PMID:21267068
- Atp8a1 (ATPase phospholipid transporting 8A1): (TS25, RNA in situ) PMID:11015572
- B4galt5 (UDP-Gal:betaGlcNAc beta 1,4-galactosyltransferase, polypeptide 5): (TS23, RNA in situ) PMID:21267068
- Bhlhe22 (basic helix-loop-helix family, member e22): (TS20, RNA in situ) PMID:14643684
- Ccm2 (cerebral cavernous malformation 2): (TS22, RNA in situ) PMID:16455310
- Cdh11 (cadherin 11): (TS20, RNA in situ) PMID:9675053
- Cdh6 (cadherin 6): (TS20, RNA in situ) PMID:9126293
- Celsr1 (cadherin, EGF LAG seven-pass G-type receptor 1): (TS21, RNA in situ) PMID:11677057; (TS20, RNA in situ) PMID:11677057
- Celsr2 (cadherin, EGF LAG seven-pass G-type receptor 2): (TS20, RNA in situ) PMID:11677057
- Celsr3 (cadherin, EGF LAG seven-pass G-type receptor 3): (TS20, RNA in situ) PMID:11677057; (TS21, RNA in situ) PMID:11677057
- Cend1 (cell cycle exit and neuronal differentiation 1): (TS20, immunohistochemistry) PMID:16949349
- Comt (catechol-O-methyltransferase): (TS23, RNA in situ) PMID:21267068
- Cplx1 (complexin 1): (TS23, RNA in situ) PMID:21267068
- Crabp2 (cellular retinoic acid binding protein II): (TS21, RNA in situ) PMID:1333403
- Crim1 (cysteine rich transmembrane BMP regulator 1): (TS21, RNA in situ) PMID:10642437
- Dab1 (disabled 1): (TS23, RNA in situ) PMID:21267068
- Dach2 (dachshund family transcription factor 2): (TS23, RNA in situ) PMID:21267068
- Dact1 (dishevelled-binding antagonist of beta-catenin 1): (TS22, RNA in situ) PMID:16881060
- Dbx1 (developing brain homeobox 1): (TS20, RNA in situ) PMID:8798145
- Dbx2 (developing brain homeobox 2): (TS20, RNA in situ) PMID:8798145
- Dcc (DCC netrin 1 receptor): (TS20, RNA in situ) PMID:12798294
- Dennd6b (DENN domain containing 6B): (TS23, RNA in situ) PMID:21267068
- Efna5 (ephrin A5): (TS20, RNA in situ) PMID:8903354; (TS21, RNA in situ) PMID:8903354
- Epb41l4a (erythrocyte membrane protein band 4.1 like 4a): (TS23, RNA in situ) PMID:21267068
- Epha3 (Eph receptor A3): (TS20, RNA in situ) PMID:8812059
- Epha4 (Eph receptor A4): (TS22, immunohistochemistry) PMID:12577325; (TS20, RNA in situ) PMID:10887087; 3 more
- Etv1 (ets variant 1): (TS21, RNA in situ) PMID:17654714
- Etv4 (ets variant 4): (TS21, RNA in situ) PMID:17654714
- Fbln2 (fibulin 2): (TS22, RNA in situ) PMID:8850569
- Fgfbp3 (fibroblast growth factor binding protein 3): (TS23, RNA in situ) PMID:21267068
- Fhod3 (formin homology 2 domain containing 3): (TS23, RNA in situ) PMID:21267068
- Fktn (fukutin): (TS20, RNA in situ) PMID:12408965
- Foxb1 (forkhead box B1): (TS20, RNA in situ) PMID:8861101
- Foxp1 (forkhead box P1): (TS20, RNA in situ) PMID:11358962; (TS20, immunohistochemistry) PMID:34374463
- Foxp2 (forkhead box P2): (TS20, RNA in situ) PMID:11358962; (TS23, RNA in situ) PMID:21267068
- Fut4 (fucosyltransferase 4): (TS22, immunohistochemistry) PMID:11438927
- Gba1 (glucosylceramidase beta 1): (TS22, RNA in situ) PMID:11749048
- Gbx2 (gastrulation brain homeobox 2): (TS20, RNA in situ) PMID:7687285
- Gtf2ird1 (general transcription factor II I repeat domain-containing 1): (TS20, immunohistochemistry) PMID:12971990; (TS23, immunohistochemistry) PMID:12971990; 2 more
- Hmbox1 (homeobox containing 1): (TS23, RNA in situ) PMID:21267068
- Hopx (HOP homeobox): (TS20, RNA in situ) PMID:15967424
- Hoxc8 (homeobox C8): (TS21, knock-in reporter) PMID:9486801
- Hoxc9 (homeobox C9): (TS21, RNA in situ) PMID:1723949
- Hrk (harakiri, BCL2 interacting protein (contains only BH3 domain)): (TS22, RNA in situ) PMID:17535852
- Ifngr2 (interferon gamma receptor 2): (TS23, RNA in situ) PMID:21267068
- Irx3 (Iroquois related homeobox 3): (TS21, immunohistochemistry) PMID:15963769
- Irx5 (Iroquois homeobox 5): (TS21, RNA in situ) PMID:10704856
- Isl1 (ISL1 transcription factor, LIM/homeodomain): (TS21, immunohistochemistry) PMID:17654714; (TS23, RNA in situ) PMID:10642437; 8 more
- Isl2 (insulin related protein 2 (islet 2)): (TS22, immunohistochemistry) PMID:10887087
- Klf6 (Kruppel-like transcription factor 6): (TS22, RNA in situ) PMID:11472850; (TS21, RNA in situ) PMID:11472850; 1 more
- Lgi3 (leucine-rich repeat LGI family, member 3): (TS23, RNA in situ) PMID:21267068
- Lhx1 (LIM homeobox protein 1): (TS22, RNA in situ) PMID:10887087; (TS21, immunohistochemistry) PMID:17654714
- Lhx3 (LIM homeobox protein 3): (TS20, RNA in situ) PMID:8812059
- Lhx4 (LIM homeobox protein 4): (TS20, RNA in situ) PMID:7913017
- Lix1 (limb and CNS expressed 1): (TS23, RNA in situ) PMID:12638132
- Lrrk2 (leucine-rich repeat kinase 2): (TS20, RNA in situ) PMID:20403420
- Lypd1 (Ly6/Plaur domain containing 1): (TS23, RNA in situ) PMID:21267068
- Mafb (MAF bZIP transcription factor B): (TS21, RNA in situ) PMID:9256349
- Mbp (myelin basic protein): (TS23, RNA in situ) PMID:21267068
- Mcc (mutated in colorectal cancers): (TS20, knock-in reporter) PMID:22016184
- Mfap3l (microfibrillar-associated protein 3-like): (TS23, RNA in situ) PMID:21267068
- Mmp17 (matrix metallopeptidase 17): (TS23, RNA in situ) PMID:21267068
- Mnx1 (motor neuron and pancreas homeobox 1): (TS21, immunohistochemistry) PMID:11449277
- Nav1 (neuron navigator 1): (TS20, RNA in situ) PMID:15797708
- Nefm (neurofilament, medium polypeptide): (TS24, immunohistochemistry) PMID:15749080
- Nell1 (NEL-like 1): (TS21, RNA in situ) PMID:22157752
- Nell2 (NEL-like 2): (TS21, RNA in situ) PMID:22157752
- Nfasc (neurofascin): (TS21, immunohistochemistry) PMID:23728480
- Nkx6-2 (NK6 homeobox 2): (TS23, immunohistochemistry) PMID:16326147
- Nppc (natriuretic peptide type C): (TS22, RNA in situ) PMID:15196958
- Ntn3 (netrin 3): (TS22, immunohistochemistry) PMID:11231084; (TS23, immunohistochemistry) PMID:11231084; 1 more
- Nutf2 (nuclear transport factor 2): (TS23, RNA in situ) PMID:21267068
- Onecut2 (one cut domain, family member 2): (TS20, RNA in situ) PMID:12971999
- Otp (orthopedia homeobox): (TS20, RNA in situ) PMID:7913821
- Pax2 (paired box 2): (TS21, RNA in situ) PMID:1977575; (TS20, immunohistochemistry) PMID:8482415; 2 more
- Pcdh1 (protocadherin 1): (TS23, RNA in situ) PMID:18729229
- Pcp4 (Purkinje cell protein 4): (TS20, RNA in situ) PMID:12609609
- Pdcd10 (programmed cell death 10): (TS22, RNA in situ) PMID:16455310
- Pdgfa (platelet derived growth factor, alpha): (TS21, immunohistochemistry) PMID:1324805; (TS20, immunohistochemistry) PMID:1324805
- Pdgfb (platelet derived growth factor subunit B): (TS20, immunohistochemistry) PMID:1324805; (TS21, immunohistochemistry) PMID:1324805
- Pdgfc (platelet-derived growth factor, C polypeptide): (TS22, immunohistochemistry) PMID:11744381
- Plp1 (proteolipid protein (myelin) 1): (TS22, immunohistochemistry) PMID:15139298; (TS20, immunohistochemistry) PMID:15139298
- Plxna4 (plexin A4): (TS20, RNA in situ) PMID:12591607
- Prickle1 (prickle planar cell polarity protein 1): (TS23, RNA in situ) PMID:21267068
- Ptprk (protein tyrosine phosphatase receptor type K): (TS20, RNA in situ) PMID:9510027
- Rapgef5 (Rap guanine nucleotide exchange factor (GEF) 5): (TS22, RNA in situ) PMID:31163262; (TS23, RNA in situ) PMID:31163262
- Rarb (retinoic acid receptor, beta): (TS21, RNA in situ) PMID:10842077
- Rbfox3 (RNA binding protein, fox-1 homolog (C. elegans) 3): (TS20, immunohistochemistry) PMID:8744440
- Rbp1 (retinol binding protein 1, cellular): (TS21, RNA in situ) PMID:15765518
- Reln (reelin): (TS20, RNA in situ) PMID:9337136
- Resp18 (regulated endocrine-specific protein 18): (TS23, RNA in situ) PMID:21267068
- Ret (ret proto-oncogene): (TS21, RNA in situ) PMID:8306871
- Robo1 (roundabout guidance receptor 1): (TS21, RNA in situ) PMID:10433822
- Rxrg (retinoid X receptor gamma): (TS20, RNA in situ) PMID:8199055
- Sall1 (spalt like transcription factor 1): (TS23, RNA in situ) PMID:21267068; (TS20, RNA in situ) PMID:11231076
- Sall3 (spalt like transcription factor 3): (TS20, RNA in situ) PMID:11231076
- Scd3 (stearoyl-coenzyme A desaturase 3): (TS23, RNA in situ) PMID:21267068
- Scg3 (secretogranin III): (TS23, RNA in situ) PMID:21267068
- Serpine2 (serine (or cysteine) peptidase inhibitor, clade E, member 2): (TS20, RNA in situ) PMID:8306878
- Slc24a3 (solute carrier family 24 (sodium/potassium/calcium exchanger), member 3): (TS23, RNA in situ) PMID:21267068
- Slc6a5 (solute carrier family 6 (neurotransmitter transporter, glycine), member 5): (TS20, RNA in situ) PMID:7891186
- Slit2 (slit guidance ligand 2): (TS20, RNA in situ) PMID:10349621; (TS24, RNA in situ) PMID:10349621; 1 more
- Slit3 (slit guidance ligand 3): (TS20, RNA in situ) PMID:10349621; (TS21, RNA in situ) PMID:10433822
- Slitrk1 (SLIT and NTRK-like family, member 1): (TS25, RNA in situ) PMID:14550773
- Slitrk2 (SLIT and NTRK-like family, member 2): (TS22, RNA in situ) PMID:14550773
- Smad9 (SMAD family member 9): (TS24, knock-in reporter) PMID:16765933
- Smn1 (survival motor neuron 1): (TS22, immunohistochemistry) PMID:19642194
- Stam2 (signal transducing adaptor molecule (SH3 domain and ITAM motif) 2): (TS20, knock-in reporter) PMID:22143071; (TS24, RNA in situ) PMID:22143071
- Stra6 (stimulated by retinoic acid gene 6): (TS20, RNA in situ) PMID:9203140; (TS23, RNA in situ) PMID:9203140
- Svet1 (subventricular expressed transcript 1): (TS22, RNA in situ) PMID:11493521
- Tafa4 (TAFA chemokine like family member 4): (TS23, RNA in situ) PMID:21267068
- Tmem59 (transmembrane protein 59): (TS23, RNA in situ) PMID:21267068
- Trnp1 (TMF1-regulated nuclear protein 1): (TS23, RNA in situ) PMID:21267068
- Tubb3 (tubulin, beta 3 class III): (TS20, immunohistochemistry) PMID:16949349
- Vangl2 (VANGL planar cell polarity 2): (TS24, immunohistochemistry) PMID:16962386
- Vav2 (vav guanine nucleotide exchange factor 2): (TS20, immunohistochemistry) PMID:34374463
- Vsx2 (visual system homeobox 2): (TS21, RNA in situ) PMID:10642437; (TS23, immunohistochemistry) PMID:16326147
- Whrn (whirlin): (TS20, RNA in situ) PMID:16434480
- Zbtb16 (zinc finger and BTB domain containing 16): (TS24, RNA in situ) PMID:7623123; (TS20, RNA in situ) PMID:7623123

Identifier: EMAPA:17582
Parent terms: part of spinal cord mantle layer
Child terms with annotated genes: ventral grey horn (648)
